Organism: Homo sapiens
Source: ChEA3 tissue library, prostate
Content: genes co-expressed with the factor in samples of this tissue

Co-expressed genes (300):
RP11-226E21.4, SLC6A20, ACSM2A, TIGD1, ZNF493, ZNF233, POU5F2, CECR7, TAB3, B4GALNT2, AMN1, ZNF577, CTD-2554C21.2, IGFL4, FGF13, GCC2, NXNL2, ASPA, ERVW-1, SPATA6L, EFHC1, DPY19L3, TMC2, ZFP14, GK5,
LHFPL5, CAPS2, AC074141.3, LRP2BP, SHPRH, CA5B, FNTA, ZNF626, PLEKHA5, NPAP1, ZNF224, ZNF280D, TPH2, TXLNGY, TEX9, ADAM32, KIAA0825, ZNF529, PIAS2, MBD5, DYNAP, ZNF333, NFIB, INTS6, NOPCHAP1,
ZNF439, ZNF649, FAM47E, ZDHHC21, RP11-453N18.1, CCDC125, TET2, HLA-DQA1, AC024560.3, RAB3IP, NHLRC2, EFCAB6, N4BP2L2, ZNF549, ZNF667, AL023806.1, DDHD1, APOL4, MTRFR, AKR1B15, PXYLP1, NOTCH2NLA, OLA1P3, ZNF470, CLN5,
FMO5, CCDC169, ALG11, HOOK3, TBCK, ZNF528, SMAD4, ZNF891, GALR1, PARP8, CCDC122, ZNF432, CCSER1, SLC25A27, C12orf76, INO80D, ZNF773, AP000769.1, ZNF670-ZNF695, GRK3, FARP1, SLFN12L, CCDC30, PARP11, PUS7L,
ZNF431, ZNF345, ZNF506, ZNF841, ZSCAN30, ZNF37A, MDM4, MPDZ, ZNF471, ZNF765, CYB5R4, ZNF37BP, PGBD2, BBIP1, AC092881.1, DELEC1, ZNF587B, ABCA9, INTU, ZNF519, ZNF814, ZNF761, EPC1, MPV17L, LCLAT1,
ZNF562, PRDM7, PDE6A, RP11-437B10.1, SMG1, TPM3P9, HSPD1P11, RPAP2, RP11-646I6.3, SMAD2, RGPD5, ESRRG, TRAPPC3L, ATXN3, FRK, KYNU, CFAP70, CFLAR, GOLGA2P5, FAM221A, PBOV1, KLRD1, FBXL20, ZNF611, RP11-1023L17.1,
ZNF559-ZNF177, RBM47, SLC35A3, PLA2R1, CTD-2311M21.2, C4BPB, HELB, NKTR, PCDHA4, ABCA5, ANKRD36, ZNF875, CPLANE1, RP11-484L7.2, TCAF2, CCDC171, ARHGAP15, ZDHHC15, ZNF26, RP11-455G16.1, ZNF880, PFN1P2, CPN2, ACOT11, FCRL5,
TVP23C, WHAMMP3, ZNF790, HLA-L, GADL1, SHC4, ABI2, BAZ2B, AGO3, KRABD5, ZNF321P, ALG13, ZNF704, ADH4, KANSL1L, REL, TRIM33, PDLIM5, ELK4, ZNF571, LCN15, FSIP2, KLF8, GTF2IP7, PAPPA,
CHP2, DET1, ARID1B, KATNAL2, MYORG, TTC34, HTRA4, LONRF2, PTH2R, ATP8A1, SLC14A2, ZNF613, RP11-124L9.2, CD302, MYSM1, BEND4, ZNF708, RGPD6, KCNV1, ZNF417, STK33, COBLL1, SULT1C5P, HTN1, BEST3,
LRRN3, TSPAN19, FAM241A, ARL17B, DNAJC10, OR7E47P, RP11-749H20.3, ZNF350, CFAP44, MACROD2, ALPK1, WHAMMP2, ARIH1, PHC3, PCCA, C8orf34, CC2D2A, ABCA6, OR11A1, MIPOL1, AC000367.1, MYO9A, ZNF200, MTMR10, ZNF793,
ZNF283, INO80C, PCMTD1, AP3B2, TESPA1, ZNF606, UTY, ITK, WTIP, CYP46A1, ZNF621, UBN2, TAS2R30, ZNF587, LPP, LINC02898, ANKLE1, BMS1P1, OGT, AKAP19, RORA, GSTM2, UNC80, CCDC148, FBXO25,
XAF1, ARHGEF38, MAGI2, FRMD4A, CCDC144A, FBXO15, CATSPER2, RP11-9J18.1, NPHP3, CDKL5, RP11-15J10.8, CFL1P1, PRKCH, THAP6, ZKSCAN1, DIP2C-AS1, PM20D2, ZNF33B, LRCH3, CARD8, RP11-308D16.2, SBF2, CHN2, SPEF2, SLC27A5

Transcription factor: ZNF585A (zinc finger protein 585A)
